TRAF3IP1
Homo sapiens, miEAA, miRTarBase mature

microRNAs (61):
hsa-miR-1264 hsa-miR-1298-5p hsa-miR-143-5p hsa-miR-205-5p hsa-miR-214-5p hsa-miR-22-3p hsa-miR-24-3p hsa-miR-25-3p hsa-miR-3184-3p hsa-miR-320e hsa-miR-3613-3p hsa-miR-3685 hsa-miR-371a-5p hsa-miR-371b-5p hsa-miR-372-5p hsa-miR-373-5p hsa-miR-384 hsa-miR-3927-5p hsa-miR-4284 hsa-miR-4432 hsa-miR-4486 hsa-miR-4649-5p hsa-miR-4672 hsa-miR-4743-5p hsa-miR-4781-3p
hsa-miR-4793-3p hsa-miR-4793-5p hsa-miR-4797-5p hsa-miR-490-3p hsa-miR-499a-5p hsa-miR-501-5p hsa-miR-508-5p hsa-miR-517c-3p hsa-miR-5196-3p hsa-miR-519a-3p hsa-miR-519b-3p hsa-miR-548av-5p hsa-miR-548k hsa-miR-548n hsa-miR-5693 hsa-miR-616-5p hsa-miR-6499-3p hsa-miR-6512-3p hsa-miR-6514-3p hsa-miR-661 hsa-miR-6720-5p hsa-miR-6729-5p hsa-miR-6768-5p hsa-miR-6776-5p hsa-miR-6811-3p
hsa-miR-6847-3p hsa-miR-6849-3p hsa-miR-766-3p hsa-miR-7703 hsa-miR-7856-5p hsa-miR-7977 hsa-miR-8054 hsa-miR-8087 hsa-miR-877-3p hsa-miR-92a-3p hsa-miR-939-3p
